Organism: Bos taurus
Source: Gene Ontology annotations
Aspect: molecular function
Evidence codes: IEA electronic annotation; ISS sequence or structural similarity

Genes annotated directly (1):
- TPK1 (thiamin pyrophosphokinase 1): enables, ISS; IEA

GO term: UTP thiamine diphosphokinase activity
Catalysis of the reaction: UTP + thiamine = UMP + thiamine diphosphate.
Identifier: GO:0141200
Parent terms: is a diphosphotransferase activity
